Organism: Danio rerio
Source: FishEnrichr library GO Molecular Function 2018
Set type: genes annotated to a Gene Ontology molecular function

Genes (67):
- atp6v0cb (ATPase H+ transporting V0 subunit cb)
- cacna1aa (calcium voltage-gated channel subunit alpha1 Aa)
- cacna1ab (calcium voltage-gated channel subunit alpha1 Ab)
- cacna1ba (calcium voltage-gated channel subunit alpha1 Ba)
- cacna1bb (calcium voltage-gated channel subunit alpha1 Bb)
- cacna1c (calcium voltage-gated channel subunit alpha1 C)
- cacna1da (calcium voltage-gated channel subunit alpha1 Da)
- cacna1db (calcium voltage-gated channel subunit alpha1 Db)
- cacna1eb (calcium voltage-gated channel subunit alpha1 Eb)
- cacna1fa (calcium voltage-gated channel subunit alpha1 Fa)
- cacna1fb (calcium voltage-gated channel subunit alpha1 Fb)
- cacna1g (calcium voltage-gated channel subunit alpha1 G)
- cacna1ha (calcium voltage-gated channel subunit alpha1 Ha)
- cacna1hb (calcium voltage-gated channel subunit alpha1 Hb)
- cacna1ia (calcium voltage-gated channel subunit alpha1 Ia)
- cacna1sa (calcium voltage-gated channel subunit alpha1 Sa)
- cacna1sb (calcium voltage-gated channel subunit alpha1 Sb)
- cacnb1 (calcium voltage-gated channel auxiliary subunit beta 1)
- cacnb4b (calcium voltage-gated channel auxiliary subunit beta 4b)
- cacng2a (calcium voltage-gated channel auxiliary subunit gamma 2a)
- cacng2b (calcium voltage-gated channel auxiliary subunit gamma 2b)
- cacng3a (calcium voltage-gated channel auxiliary subunit gamma 3a)
- cacng3b (calcium voltage-gated channel auxiliary subunit gamma 3b)
- cacng4a (calcium voltage-gated channel auxiliary subunit gamma 4a)
- cacng4b (calcium voltage-gated channel auxiliary subunit gamma 4b)
- cacng5a (calcium voltage-gated channel auxiliary subunit gamma 5a)
- cacng5b (calcium voltage-gated channel auxiliary subunit gamma 5b)
- cacng7a (calcium voltage-gated channel auxiliary subunit gamma 7a)
- cacng7b (calcium voltage-gated channel auxiliary subunit gamma 7b)
- cacng8a (calcium voltage-gated channel auxiliary subunit gamma 8a)
- cacng8b (calcium voltage-gated channel auxiliary subunit gamma 8b)
- fam155a
- LOC571043
- mcu (mitochondrial calcium uniporter)
- nalf2 (NALCN channel auxiliary factor 2)
- orai1a (ORAI calcium release-activated calcium modulator 1a)
- orai1b (ORAI calcium release-activated calcium modulator 1b)
- orai2 (ORAI calcium release-activated calcium modulator 2)
- pkd1b (polycystic kidney disease 1b)
- pkd1l2a (polycystic kidney disease 1 like 2a)
- pkd2 (polycystic kidney disease 2)
- pkd2l1 (polycystic kidney disease 2-like 1)
- si:ch73-193i2
- si:ch73-335m24
- slc24a1 (solute carrier family 24 member 1)
- slc24a2b (solute carrier family 24 member 2b)
- slc24a3 (solute carrier family 24 member 3)
- slc24a4a (solute carrier family 24 member 4a)
- slc24a4b (solute carrier family 24 member 4b)
- slc24a5 (solute carrier family 24 member 5)
- tmc2a (transmembrane channel-like 2a)
- tmc2b (transmembrane channel-like 2b)
- tmco1 (transmembrane and coiled-coil domains 1)
- tpcn2 (two pore segment channel 2)
- trpc1 (transient receptor potential cation channel, subfamily C, member 1)
- trpc2a (transient receptor potential cation channel subfamily C member 2a)
- trpc2b (transient receptor potential cation channel subfamily C member 2b)
- trpc3 (transient receptor potential cation channel, subfamily C, member 3)
- trpc4a (transient receptor potential cation channel, subfamily C, member 4a)
- trpc4b (transient receptor potential cation channel, subfamily C, member 4b)
- trpc5a (transient receptor potential cation channel, subfamily C, member 5a)
- trpc6a (transient receptor potential cation channel, subfamily C, member 6a)
- trpc6b (transient receptor potential cation channel, subfamily C, member 6b)
- trpc7a (transient receptor potential cation channel, subfamily C, member 7a)
- trpv1 (transient receptor potential cation channel, subfamily V, member 1)
- trpv4 (transient receptor potential cation channel, subfamily V, member 4)
- trpv6 (transient receptor potential cation channel, subfamily V, member 6)

Set: calcium channel activity (GO:0005262)
